# Carphenazine

Organism: Homo sapiens
Source: DSigDB
Evidence: PubChem bioassay activity

Targets (1):
- GMNN (geminin DNA replication inhibitor): Potency 33.4983 uM
